SMG1 (SMG1 nonsense mediated mRNA decay associated PI3K related kinase)
Homo sapiens, KEA3, ARCHS4.coexp library

Content: genes co-expressed with the kinase across public RNA-seq samples

Co-expressed genes (300):
AAK1, ACIN1, ADAM32, ADAMTSL3, AFF1, AFF4, AGO2, AGO3, AHCTF1, AHNAK, AHSA2P, AKAP13, ALMS1, ANAPC1, ANKLE2, ANKRD17, APOL6, ARFGEF1, ARFGEF2, ARHGEF12, ARID1A, ARID1B, ASH1L, ASTN2, ASXL2,
ATG2B, ATM, ATP11B, ATP9B, ATXN3, ATXN7, B4GALNT2, BAZ2A, BIRC6, BLOC1S6, BLTP1, BLTP2, BOD1L1, BRWD1, BRWD3, BTAF1, CBL, CCDC125, CCDC88C, CDK12, CEP192, CEP350, CFAP54, CFLAR, CHD1,
CHD2, CHD8, CIITA, CLN5, CNOT1, CREBBP, DDHD1, DDI2, DDX17, DDX6, DENND11, DGKH, DICER1, DIDO1, DMXL1, DMXL2, DNAJC10, DNAJC13, DNHD1, DOCK10, DOCK11, DOCK2, DOCK8, DOCK9, DYNC1H1,
DYRK1A, ECPAS, ELK4, EP300, EP400, EPB41, ERBIN, ESYT2, FAM228B, FOXK1, FRK, FRYL, FSIP2, GATAD2B, GOLGB1, GTF2I, GVINP1, HECTD1, HECTD4, HELB, HELZ, HERC1, HERC2, HIPK1, HIVEP1,
HIVEP2, HLA-DQA1, HNRNPU, HUWE1, ICE1, IGF2R, INPP4A, INTU, IQGAP1, ITPR2, JMJD1C, KAT6A, KDM7A, KIAA1328, KMT2A, KMT2C, KMT2D, KYNU, LENG8, LIMD1, LNPEP, LPP, LRBA, LRRC37A4P, LYST,
MACF1, MAP3K1, MAP3K2, MARF1, MAVS, MBNL1, MBNL3, MDM4, MDN1, MED13, MED13L, MGA, MICAL3, MIPOL1, MLLT6, MON2, MORC4, MPV17L, MSI2, MTOR, MTR, MYCBP2, MYSM1, N4BP2L2, NAIP,
NEDD4, NF1, NFAT5, NIN, NIPBL, NKTR, NOTCH2, NOTCH2NLA, NPIPA1, NR2C2, NSD1, NUFIP2, NUP153, ODF2L, OGT, OTUD4, PANK3, PARP14, PATJ, PCF11, PCM1, PCNX1, PDE7A, PDS5A, PEAK1,
PFN1P2, PHC3, PHF3, PLCG2, POGZ, POLE, POLR1A, POLR2J3, PRKDC, PRR14L, PRRC2C, PSME4, PTAR1, PTBP3, PTPRC, PURB, RALGAPA1, RANBP2, RBM12B, RBM15, RBM33, RBM39, REL, REV3L, RIC1,
RICTOR, RIF1, RNF169, RNF213, RPAP2, RPS6KA3, RREB1, SCAF11, SCAF8, SEC16A, SETD2, SETD5, SETX, SF3B1, SFPQ, SFT2D2, SHPRH, SLC12A6, SLMAP, SMAD2, SMARCA2, SMCHD1, SMCR8, SMG1P1, SMG1P2,
SMG1P3, SMG1P4, SMG1P5, SMG1P7, SORL1, SP1, SPEN, SPG11, SPTBN1, SRCAP, SRRM2, SSH2, STK4, STRN, SULT1B1, SYNE1, SYNE2, SYNE3, SZT2, TAF1, TAOK1, TASOR2, TCF20, TCP11L2, TEP1,
TET2, TET3, TIGD1, TMEM131, TMEM182, TMEM212, TMEM45A, TMEM63A, TPR, TRANK1, TRIO, TRIP12, TRPM7, TRRAP, UBN2, UBR3, UBR4, UBR5, UGGT1, UHRF2, URB1, USP15, USP24, USP34, USP7,
UTRN, VCPIP1, VPS13A, VPS13B, VPS13C, VPS13D, WASH5P, WDFY3, WDPCP, WDR26, WNK1, XAF1, XRN1, ZBTB37, ZC3H11A, ZFC3H1, ZNF207, ZNF37BP, ZNF445, ZNF507, ZNF562, ZNF587, ZNF592, ZNF609, ZZEF1
